# negative regulation of mast cell proliferation (GO:0070667)

Organism: Mus musculus
Source: miEAA, GO Annotations indirect mature

microRNAs (14):
mmu-miR-17-5p mmu-miR-103-3p mmu-miR-223-3p mmu-miR-34b-5p mmu-miR-758-3p mmu-miR-541-5p mmu-miR-9-5p mmu-miR-301b-3p mmu-miR-129-5p mmu-miR-149-5p mmu-miR-24-3p mmu-miR-15a-5p mmu-miR-128-3p mmu-miR-137-3p
